NLRX1
Homo sapiens, miEAA, NPInter mature

microRNAs (3):
hsa-miR-423-5p, hsa-miR-331-3p, hsa-miR-3184-3p
